CUL1
Homo sapiens, Harmonizome dataset Pathway Commons Protein-Protein Interactions

cullin 1.  (NCBI Entrez Gene Database, 8454)

Link: http://www.ncbi.nlm.nih.gov/gene/8454
Set type: interacting protein
Association: protein-protein associations from low-throughput or high-throughput protein-protein interaction data
Measurement: association by data aggregation

Genes (1442):
ABCF1, ABCF3, ABRAXAS1, ABRAXAS2, ACAT1, ACIN1, ACOXL, ACSL3, ACTA1, ACTA2, ACTB, ACTBL2, ACTL6A, ACTR1A, ACTR2, ADAMTS17, ADNP, AFG2A, AFG2B, AGL, AGO2, AHCY, AHNAK, AIFM1, AIMP1,
AKAP8, AKAP8L, ALDOA, ALYREF, AMFR, AMPD1, ANAPC1, ANAPC2, ANAPC7, ANKHD1, ANKRD28, ANLN, ANXA1, ANXA11, ANXA7, AP1B1, AP2B1, AP3B1, APBB1IP, APC, API5, AQR, ARAP1, ARCN1, ARF1,
ARF4, ARF5, ARFGEF1, ARFGEF2, ARFIP1, ARGLU1, ARHGEF1, ARHGEF11, ARHGEF2, ARHGEF4, ARID1A, ARIH1, ASB2, ASF1A, ATAD3A, ATAD3B, ATG2A, ATG3, ATG4B, ATM, ATP2B1, ATP5F1A, ATP5F1B, ATP5F1D, ATP5PB,
ATP5PD, ATP5PF, ATP5PO, ATR, ATRX, ATXN10, AURKA, AURKB, BABAM1, BABAM2, BAG4, BAZ1A, BCAS2, BCL6, BCL7C, BCLAF1, BID, BIRC2, BLM, BMP8B, BORA, BRAP, BRCC3, BRD2, BRD4,
BRD7, BRD8, BRIX1, BRWD1, BRWD3, BTAF1, BTBD1, BTBD2, BTBD9, BTG1, BTG2, BTRC, BUB1, BUB1B, BUB3, BZW1, BZW2, C1QBP, CA2, CACNA1C, CACYBP, CALM1, CAND1, CAND2, CAPG,
CAPRIN1, CAPZA1, CARD10, CARM1, CBR1, CBX3, CCDC146, CCDC22, CCDC6, CCDC8, CCNA1, CCNA2, CCNB1, CCND1, CCNE1, CCNE2, CCNF, CCNT1, CCNY, CCP110, CCT2, CCT3, CCT4, CCT5, CCT6A,
CCT6B, CCT7, CCT8, CDC16, CDC20, CDC23, CDC25A, CDC25B, CDC27, CDC34, CDC5L, CDC73, CDCA3, CDK1, CDK12, CDK2, CDK3, CDK4, CDK9, CDKN1A, CDKN1B, CDKN1C, CDKN2AIP, CDT1, CENPE,
CEP57, CERS2, CHD1L, CHD3, CHD4, CHD7, CHD8, CHEK1, CHEK2, CHERP, CHLSN, CHP1, CHUK, CIRBP, CKAP5, CKB, CKS1B, CLASP1, CLINT1, CLP1, CLPB, CLPX, CLTC, CLTCL1, CLU,
CNOT1, CNOT10, CNOT12, CNOT3, CNTNAP1, COMMD1, COMMD8, COP1, COPA, COPB1, COPB2, COPG1, COPG2, COPS2, COPS3, COPS4, COPS5, COPS6, COPS7A, COPS7B, COPS8, COPS9, CORO7, CPN2, CPNE3,
CPSF1, CPSF2, CPSF3, CPSF4, CPSF7, CRBN, CRMP1, CRY1, CRY2, CSDE1, CSE1L, CSH1, CSK, CSN1S1, CSN2, CSTF3, CTNNA1, CTNNB1, CTNND1, CTPS1, CTTN, CUL2, CUL3, CUL4A, CUL4B,
CUL5, CUL7, CWC15, CYB5R1, DAB2IP, DAGLB, DAPK1, DARS1, DAZAP1, DBNL, DCAF1, DCAF11, DCAF4, DCTN1, DCTN2, DCUN1D1, DCUN1D2, DCUN1D3, DCUN1D4, DCUN1D5, DDA1, DDB1, DDB2, DDIT3, DDX1,
DDX17, DDX18, DDX19A, DDX19B, DDX20, DDX21, DDX23, DDX39A, DDX39B, DDX3X, DDX41, DDX42, DDX46, DDX47, DDX5, DDX56, DDX6, DEPDC7, DEPTOR, DFFB, DHRS7B, DHX15, DHX30, DHX8, DHX9,
DIAPH1, DIAPH3, DIDO1, DLAT, DLC1, DLGAP3, DMAP1, DNAJA1, DNAJA3, DNAJC10, DNAJC13, DNAJC9, DNM1L, DNM2, DNMT3B, DOCK1, DOCK2, DOCK5, DOCK8, DPF2, DPP3, DRG1, DSP, DTL, DTYMK,
DUSP1, DUT, DYNC1H1, DYNC1LI1, DYNC1LI2, DYNLL1, E2F1, EBNA1BP2, ECT2, EDC4, EED, EEF1A1, EEF1A2, EEF1B2, EEF1D, EEF1G, EEF2, EEFSEC, EFCC1, EFTUD2, EHD1, EHD4, EHMT1, EIF2A, EIF2B4,
EIF2D, EIF2S1, EIF2S2, EIF2S3, EIF3B, EIF3E, EIF3G, EIF3H, EIF3I, EIF3L, EIF4A1, EIF4A2, EIF4A3, EIF4G2, EIF5B, EIF6, ELAVL1, ELF2, ELOB, ELOC, ELP1, EME1, EMG1, ENAH, ENO1,
ENO2, EPB41L3, EPPK1, EPRS1, EPS8, EPS8L2, EPSTI1, ERAL1, ERCC1, ERCC4, ERCC6L, ERCC8, ETF1, ETV6, EWSR1, EXD3, EXOC1, EXOC2, EXOC3, EXOC4, EXOC5, EXOC7, EXOSC10, EXOSC6, EZH2,
FAF1, FAF2, FANCD2, FANCI, FARSA, FASN, FASTKD4, FAU, FBF1, FBH1, FBXL12, FBXL14, FBXL15, FBXL17, FBXL18, FBXL2, FBXL20, FBXL21P, FBXL22, FBXL3, FBXL5, FBXL8, FBXO10, FBXO11, FBXO15,
FBXO17, FBXO2, FBXO21, FBXO22, FBXO25, FBXO27, FBXO3, FBXO30, FBXO31, FBXO32, FBXO33, FBXO34, FBXO4, FBXO42, FBXO44, FBXO46, FBXO6, FBXO7, FBXO8, FBXO9, FBXW11, FBXW2, FBXW4, FBXW5, FBXW7,
FBXW8, FBXW9, FEM1B, FEN1, FERMT1, FHOD1, FIP1L1, FKBP10, FKBP8, FTSJ3, FUBP1, FUS, FYTTD1, FZR1, G3BP1, G3BP2, GABARAP, GABARAPL1, GABRB1, GAPDH, GATAD2A, GATAD2B, GCM1, GCN1, GEMIN4,
GEMIN6, GH1, GH2, GIMAP5, GLI1, GLI2, GLI3, GLMN, GMPS, GNA14, GNAS, GNB3, GNL3, GOLGB1, GPATCH4, GPRASP2, GPS1, GPS2, GRSF1, GRWD1, GSDME, GSPT1, GTF2I, GTF3C1, GTF3C2,
GTF3C3, GTF3C4, GTF3C5, GTPBP1, GTPBP4, GULP1, GYS1, H1-10, H1-2, H2AC13, H2AC14, H2AC4, H2AX, H2BC13, H2BC21, H4C6, HADHA, HADHB, HARS1, HAUS7, HBS1L, HDAC1, HDAC2, HDLBP, HELLS,
HIC2, HIF1A, HIP1R, HIPK2, HIRA, HIVEP1, HIVEP2, HLTF, HNRNPA0, HNRNPA1, HNRNPA2B1, HNRNPA3, HNRNPAB, HNRNPC, HNRNPCL1, HNRNPD, HNRNPDL, HNRNPF, HNRNPH1, HNRNPH2, HNRNPH3, HNRNPK, HNRNPL, HNRNPM, HNRNPR,
HNRNPU, HNRNPUL1, HP1BP3, HSD17B10, HSD17B12, HSP90AA1, HSP90AB1, HSP90B1, HSPA12A, HSPA1B, HSPA1L, HSPA4, HSPA5, HSPA6, HSPA8, HSPA9, HSPB1, HSPD1, HTATSF1, HUWE1, ICAM2, IGF2BP1, IK, IKBKB, IKBKE,
IKBKG, ILF2, ILF3, ILK, ING3, INTS1, INTS12, INTS13, INTS3, INTS6, INTS8, IPO5, IPO7, IPO9, IQGAP1, IQGAP2, IRAK1, IRF3, IRS4, ITPK1, JAK2, KANSL1, KARS1, KBTBD7, KCNH2,
KCTD3, KDM1A, KDM2B, KDM4A, KDR, KEAP1, KHDRBS1, KHSRP, KIF11, KIF21A, KIF27, KIF2C, KIF4A, KIF5C, KIFBP, KLHDC2, KLHDC3, KLHL12, KLHL13, KLHL15, KLHL18, KLHL20, KLHL22, KLHL24, KLHL42,
KLHL8, KLHL9, KMT2D, KMT2E, KNL1, KPNA1, KPNA2, KPNB1, KRT1, KRT10, KRT13, KRT14, KRT16, KRT2, KRT24, KRT3, KRT4, KRT5, KRT6A, KRT6B, KRT6C, KRT75, KRT79, KRT84, KRT9,
KTI12, KYAT3, LARP1, LAS1L, LDLRAP1, LENG9, LGALS3BP, LGALS8, LIMS1, LIN7C, LMNA, LMO7, LONP1, LRCH2, LRPPRC, LRR1, LRRC1, LRRC14, LRRC40, LRRC47, LRWD1, LUC7L2, LUC7L3, LYAR, MACF1,
MAD1L1, MAGED2, MAGEE2, MAP2K2, MAP2K3, MAP2K4, MAP2K7, MAP7, MARK2, MARS1, MATR3, MBD3, MCC, MCM3, MCM4, MCM5, MCM7, MDM2, MDN1, MED12, MED12L, MED16, MED4, MED6, MELK,
METTL13, MLH1, MLKL, MMP2, MMS19, MORF4L1, MORF4L2, MPDZ, MPP2, MRE11, MRM3, MRPL11, MRPL12, MRPL19, MRPL49, MRPS22, MRPS23, MRPS26, MRPS27, MSH2, MSH6, MSN, MTA2, MTA3, MTIF2,
MTREX, MTSS1, MUS81, MVP, MYBBP1A, MYBPC3, MYC, MYH10, MYH11, MYH3, MYH9, MYL12B, MYL6, MYL6B, MYO10, MYO15B, MYO1A, MYO1B, MYO1D, MYO1E, NACC1, NAE1, NAP1L1, NAP1L2, NAP1L4,
NAT10, NBN, NCAPD2, NCAPD3, NCAPG, NCAPH, NCBP1, NCBP2, NCOR1, NCOR2, NDC80, NEDD4, NEDD8, NELFB, NELFCD, NEXN, NF1, NFIC, NFKB1, NFKB2, NFKBIA, NFKBIB, NFKBIE, NIBAN2, NIPBL,
NIPSNAP2, NKRF, NLK, NOLC1, NONO, NOP2, NPLOC4, NPM1, NR1D2, NR2C2, NR2F2, NR2F6, NRDC, NRG1, NSF, NSFL1C, NSUN2, NSUN5, NUAK1, NUCLEOLIN, NUDC, NUDT1, NUDT16L1, NUDT21, NUDT5,
NUDT7, NUF2, NUP107, NUP153, NUP155, NUP37, NUP93, NXF1, OBSL1, OGT, OIP5, OLA1, ORC2, ORC3, OSBPL10, OXSR1, PABPC1, PABPC4, PABPN1, PAGR1, PAK1, PAK4, PALM2AKAP2, PALS1, PARP1,
PARP4, PARVA, PARVB, PATJ, PAXIP1, PBRM1, PCBD1, PCBP1, PCBP2, PCF11, PCMT1, PCNA, PCNT, PDCD2, PDCD4, PDCD5, PDCD6, PDCD6IP, PDE6D, PDIA6, PDLIM7, PDXK, PELO, PELP1, PER1,
PER2, PFDN5, PFKM, PFKP, PGAM5, PHB1, PHGDH, PIAS1, PIAS2, PICALM, PIK3R4, PIP4P1, PJA2, PKM, PKN2, PKP3, PLEC, PLK1, PLOD1, PLRG1, PML, PMS1, PNN, POGZ, POLA1,
POLD1, POLE, POLR1A, POLR1B, POLR1C, POLR1D, POLR1E, POLR1G, POLR2A, POLR2B, POLR2C, POLR2E, POLR2H, POLR2L, POLR3D, POLR3E, POMP, POP1, PPAN, PPFIA1, PPIA, PPL, PPM1D, PPP1CA, PPP1CC,
PPP1R12A, PPP2CA, PPP2R1A, PPP2R1B, PPP2R5E, PPP6C, PPP6R1, PPP6R2, PRCC, PRDM10, PRDX1, PRDX2, PRDX3, PRDX6, PREB, PRKACA, PRKAG1, PRKDC, PRKN, PRL, PRLR, PRP4K, PRPF19, PRPF3, PRPF40A,
PRPF6, PRPF8, PSMA1, PSMA2, PSMA3, PSMA4, PSMA5, PSMA6, PSMA7, PSMA8, PSMB1, PSMB10, PSMB2, PSMB3, PSMB4, PSMB5, PSMB6, PSMB7, PSMB8, PSMB9, PSMC1, PSMC2, PSMC3, PSMC4, PSMC5,
PSMC6, PSMD1, PSMD10, PSMD11, PSMD12, PSMD13, PSMD14, PSMD2, PSMD3, PSMD4, PSMD5, PSMD6, PSMD7, PSMD8, PSMD9, PSME1, PSME2, PSME3, PSME4, PSMF1, PSMG1, PSMG3, PSTPIP2, PTBP1, PTBP2,
PTBP3, PTGES3, PTGS2, PTTG1, PUF60, PUM1, PUM2, PURA, PWP1, PWP2, QARS, QDPR, QPCT, RAC2, RACGAP1, RACK1, RAD18, RAD21, RAD50, RAE1, RALY, RAN, RANBP2, RANGAP1, RARS1,
RASAL2, RASSF1, RAVER1, RBBP4, RBBP5, RBBP6, RBBP7, RBL2, RBM10, RBM14, RBM15, RBM17, RBM28, RBM3, RBM39, RBM4, RBM45, RBM7, RBMX, RBMXL2, RBX1, RCBTB1, RCOR1, REL, RELA,
REST, RFC2, RFC3, RFC4, RFC5, RFX1, RFX5, RICTOR, RIF1, RING1, RIOK1, RLIM, RNASEH1, RNF130, RNF17, RNF2, RNF20, RNF213, RNF32-DT, RNF7, RNMT, RNPS1, ROCK2, RPA1, RPA2,
RPA3, RPL10A, RPL10L, RPL11, RPL12, RPL13, RPL13A, RPL14, RPL15, RPL18, RPL18A, RPL19, RPL21, RPL22, RPL23, RPL23A, RPL24, RPL26, RPL26L1, RPL27, RPL27A, RPL28, RPL29, RPL3, RPL30,
RPL31, RPL32, RPL34, RPL35, RPL35A, RPL36, RPL37A, RPL38, RPL4, RPL5, RPL6, RPL7, RPL7A, RPL7L1, RPL8, RPLP0, RPLP1, RPLP2, RPN1, RPN2, RPRM, RPS10, RPS11, RPS12, RPS13,
RPS14, RPS15, RPS15A, RPS16, RPS17, RPS18, RPS19, RPS2, RPS20, RPS21, RPS23, RPS24, RPS25, RPS26, RPS27, RPS27A, RPS28, RPS3, RPS3A, RPS4X, RPS5, RPS6, RPS6KA4, RPS6KB2, RPS7,
RPS8, RPS9, RPSA, RRM2, RRP12, RSL1D1, RTCB, RTN3, RTN4, RTRAF, RUVBL1, RUVBL2, RXRB, RXRG, RYR3, S100A8, SAP130, SAP18, SART1, SCAF8, SCAMP3, SCARB1, SCN1A, SCNN1D, SCRIB,
SCYL2, SDHA, SDHB, SEC23A, SEC23B, SEC24C, SEC31B, SEH1L, SEM1, SENP3, SENP8, SEPTIN7, SEPTIN9, SERBP1, SERPINB4, SETX, SF3A1, SF3A2, SF3A3, SF3B1, SF3B2, SF3B3, SF3B4, SFI1, SFPQ,
SGK1, SGPL1, SHC1, SHKBP1, SHMT2, SHOC2, SHROOM3, SIN3A, SKP1, SKP2, SLC25A13, SLC25A43, SLC25A5, SLC25A6, SLC27A4, SLC7A9, SLIRP, SLX1B, SLX4, SLX4IP, SMAD3, SMARCA2, SMARCA5, SMARCAD1, SMARCB1,
SMARCC1, SMARCC2, SMARCD1, SMARCE1, SMC1A, SMC2, SMC3, SMC4, SMCHD1, SMN2, SNAPC4, SND1, SNRNP200, SNRNP40, SNRNP70, SNRPA, SNRPA1, SNRPB, SNRPB2, SNRPC, SNRPD1, SNRPD2, SNRPD3, SNRPE, SNRPG,
SNUPN, SNW1, SNX12, SNX18, SNX2, SORL1, SPEN, SPTAN1, SPTBN1, SQSTM1, SREK1, SRP14, SRP19, SRP54, SRP68, SRP72, SRRM1, SRRM2, SRSF1, SRSF11, SRSF2, SRSF3, SRSF4, SRSF5, SRSF6,
SRSF7, SSB, SSBP1, SSR3, SSRP1, SSUH2, STAB1, STAG1, STAG2, STAT3, STAU1, STK24, STK4, STON2, STRAP, STRBP, SUFU, SUGT1, SUMO1, SUMO2, SUMO3, SUN2, SUPT16H, SUPV3L1, SWAP70,
SYMPK, SYNCRIP, SYNE2, TAF12, TAF15, TAF5L, TAF9, TANC2, TAOK1, TARDBP, TARS1, TBC1D15, TBK1, TBL1XR1, TCP1, TET3, TFAP4, TFG, THAP1, THOC1, THOC2, THRA, THRAP3, TIA1, TIAL1,
TIMM13, TIMM17B, TIMM50, TLN1, TLN2, TMEM192, TMOD3, TMPO, TMX3, TNFAIP2, TNPO1, TNRC6B, TOP1, TOPORS, TOR1AIP2, TOX4, TP53, TP73, TPI1, TPR, TPX2, TRA2B, TRAF6, TRAP1, TRIM21,
TRIM28, TRIM47, TRIP12, TRIP13, TRMT1L, TRRAP, TRUB1, TSG101, TSLIG3A, TTC28, TTK, TUBA1C, TUBA3E, TUBA4A, TUBB, TUBB1, TUBB3, TUBB4A, TUBB4B, TUBG1, TUBGCP2, TUBGCP3, TUBGCP4, TUFM, TUT4,
TWF1, TXN, U2AF1, U2AF2, U2SURP, UBA1, UBA3, UBA5, UBA52, UBB, UBC, UBE2D1, UBE2D2, UBE2D3, UBE2E3, UBE2M, UBE2N, UBE2Q1, UBE2S, UBE3A, UBE4B, UBL4A, UBN1, UBR1, UBR2,
UBR4, UBR5, UBXN1, UBXN7, UCHL3, UCHL5, UFD1, UGGT1, UGGT2, UGP2, UHRF1, UIMC1, UMPS, UNC45A, UPF1, UPF2, UQCRC2, USO1, USP10, USP11, USP24, USP37, USP39, USP47, USP48,
VASP, VBP1, VCP, VHL, VIM, VPS33A, VPS33B, VPS36, VPS51, VRK1, WAPL, WDR11, WDR18, WDR26, WDR33, WDR5, WIZ, WRNIP1, WWP2, XPO1, XPO5, XPO6, XRCC6, XRN2, YBX1,
YBX3, YEATS4, YLPM1, YTHDC2, YWHAE, YWHAG, YWHAH, YWHAZ, YY1, ZBTB46, ZBTB7C, ZC3H18, ZC3HC1, ZNF326, ZNF638, ZRANB1, ZYG11B
